3'-UTR-mediated mRNA destabilization
Caenorhabditis elegans, Gene Ontology annotations

An mRNA destabilization process in which one or more RNA-binding proteins associate with the 3'-untranslated region (UTR) of an mRNA.

Identifier: GO:0061158
Parent terms: is a mRNA destabilization
Aspect: biological process
Evidence codes: IBA biological aspect of ancestor

Genes annotated directly: involved in, IBA (8):
- mps-1 (MiRP K channel accessory Subunit)
- nyn-3 (RNase NYN domain-containing protein)
- rde-8 (RNase NYN domain-containing protein)
- rege-1 (Endoribonuclease rege-1)
- Y24D9B.1 (RNase NYN domain-containing protein)
- Y51H4A.13 (RNase NYN domain-containing protein)
- Y59E9AR.2 (RNase NYN domain-containing protein)
- Y59E9AR.8 (RNase NYN domain-containing protein)
